# negative regulation of viral transcription

Organism: Homo sapiens
Source: Gene Ontology annotations
Aspect: biological process
Evidence codes: IDA direct assay; IMP mutant phenotype

Any process that stops, prevents, or reduces the frequency, rate or extent of viral transcription.

Genes annotated directly (6):
- HEXIM1 (HEXIM P-TEFb complex subunit 1): involved in, IMP PMID:18249148
- LARP7 (La ribonucleoprotein 7, transcriptional regulator): involved in, IMP PMID:18249148; IMP PMID:18483487
- SP100 (SP100 nuclear body protein): involved in, IDA PMID:16873258
- IFITM3 (interferon induced transmembrane protein 3): involved in, IDA PMID:20943977
- UBP1 (upstream binding protein 1): involved in, IDA PMID:8114710
- ZFP36 (ZFP36 zinc finger CCCH-type): involved in, IMP PMID:14679154

Identifier: GO:0032897
Synonyms: down regulation of viral transcription; down-regulation of viral transcription; downregulation of viral transcription
Parent terms: is a regulation of viral transcription; is a negative regulation of viral process
Regulates: negatively regulates viral transcription
